multimeric ribonuclease P complex (GO:0030681)
Saccharomyces cerevisiae, YeastEnrichr library GO Cellular Component 2018

Set type: genes annotated to a Gene Ontology cellular component

Genes (10):
POP1, POP3, POP4, POP5, POP6, POP7, POP8, RPP1, RPR2, SNM1
